Disease: Cleft Lip with or without Cleft Palate, Nonsyndromic, 7
Species: Homo sapiens
Database: Rat Genome Database disease ontology annotations
Identifier: DOID:9003854
Parent terms: is a cleft palate; is a cleft lip
Evidence codes: IAGP association of genotype and phenotype

Genes annotated directly (2):
- COL21A1 (collagen type XXI alpha 1 chain): IAGP PMID:30924295
- TOX3 (TOX high mobility group box family member 3): IAGP PMID:30924295
